negative regulation of granulosa cell apoptotic process
Mus musculus, Gene Ontology annotations

Any process that stops, prevents or reduces the frequency, rate or extent of granulosa cell apoptotic process.

Identifier: GO:1904709
Synonyms: down regulation of granulosa cell apoptotic process; down regulation of granulosa cell of ovary apoptotic process; down-regulation of granulosa cell apoptotic process; down-regulation of granulosa cell of ovary apoptotic process; downregulation of granulosa cell apoptotic process; downregulation of granulosa cell of ovary apoptotic process
Parent terms: is a negative regulation of epithelial cell apoptotic process; is a regulation of granulosa cell apoptotic process
Regulates: negatively regulates granulosa cell apoptotic process
Aspect: biological process
Evidence codes: ISO sequence orthology

Genes annotated directly (1):
- Pgr (progesterone receptor): involved in, ISO
